lymph vessel, prostate female
Homo sapiens, Human Reference Atlas ASCT+B tables

Located in: lymph vasculature
Organ: prostate female

Gene markers (3):
- PECAM1 (platelet and endothelial cell adhesion molecule 1)
- LYVE1 (lymphatic vessel endothelial hyaluronan receptor 1)
- FLT4 (fms related receptor tyrosine kinase 4)
